microRNA set: LRP6
Species: Homo sapiens
Database: miEAA, NPInter mature

microRNAs (21):
hsa-miR-6838-5p, hsa-miR-300, hsa-miR-450b-3p, hsa-miR-216b-5p, hsa-miR-16-1-3p, hsa-miR-15a-3p, hsa-miR-410-3p, hsa-miR-3182, hsa-miR-501-3p, hsa-miR-545-3p, hsa-miR-381-3p, hsa-miR-195-3p, hsa-miR-223-3p, hsa-miR-338-3p, hsa-miR-424-3p, hsa-miR-497-3p, hsa-miR-183-3p, hsa-miR-221-3p, hsa-miR-15b-3p, hsa-miR-664a-3p, hsa-miR-3126-3p
